mmu-miR-139-5p
Mus musculus, RegNetwork

Targets (412):
Txlng, Mex3b, Dcc, Igf1r, Gan, Mier3, Armcx6, Galnt3, Dleu7, B4galt6, Rapgef6, Pcdh10, Wdr47, Nfia, Impdh1, Dab1, Phf6, Snx2, Morn4, Prss16, Xpot, Tspan3, Nfib, Srsf4, 2410004B18Rik,
Xlr4b, Robo1, Brpf1, Zfand3, Cnot2, Fbxl16, Tmem248, Adgrg1, Jdp2, Atrx, Nfil3, Unc45a, Adgra3, C330018D20Rik, Nptx1, 6030498E09Rik, Mgat4a, Reg4, Pmp22, Rem1, Arpp21, Kcnc1, Septin11, Slco5a1, Gm773,
Pcnx1, Zeb1, Mcc, Atl2, Rnf2, Phip, Setd7, Tet3, Rbmx2, Klhl31, Nppa, Slc39a6, Atad1, Adcyap1r1, Rnf19b, Chpf, Snhg11, Srsf1, Timcc, Galnt13, Art3, Pgk1, Kat6a, Ebf1, Aplp2,
Azin1, Pkhd1, Ncoa2, Ubash3b, Bloc1s2, Nos3, Dguok, H2az2, Ryr2, Stard13, Top1, Jun, Cnih1, Fbn2, Mat2a, Baz2b, Lhx8, Gria1, Faim, Tpd52, Washc4, Bnip2, Pak5, Zbtb34, Rab30,
Lrch2, Hipk1, Nova1, Dcbld2, Syn2, Dsg4, Cbx1, Rnf214, Ctsa, Elovl5, Polr2h, Tet1, Ssrp1, Ank1, Kbtbd8, Slc12a5, Kmt5b, Nlrp4f, B4galnt1, Cecr2, Ina, Ube2f, Bbc3, Trappc3, Dcaf12,
Klc2, Lrrn3, Ddx3x, Klhl28, Schip1, Hspd1, Gas2, Glcci1, Traf3, Il19, Ezh2, Ap1s2, Bicd2, Dnajc5, Dcp2, Osbpl8, Sell, Elavl2, Atxn1l, Steep1, Rbbp6, Myo5a, Ppp2ca, U2surp, Cxcr4,
Esrrg, Fbxl15, Cds2, Dlc1, Exoc3l4, Zbtb10, Hdgfl3, Kbtbd2, Ets1, Nufip2, Lrrc49, Spry1, Tigd2, Cyp19a1, Atp2b2, Pdhx, Zranb2, Meis2, Map3k11, Procr, Ndrg4, Ckb, Prdm15, Rsbn1l, H3f3b,
Mga, Tent5b, Fxr2, Fam76b, Ro60, Fos, Lbp, Ubr3, Lrrc47, Hs3st5, Epc1, Foxp2, Hdgf, Zeb2, Gabpb2, Fam168a, Sh2d1a, Rfx7, Srsf10, Vamp8, Trpc7, Crem, Ccny, Tex24, Pcf11,
Gatm, Tnrc6a, Nrk, Pdgfb, Tmod1, Frmd5, Mef2a, Igfbp5, Zfx, Lysmd2, Bap1, Zfp827, Atg101, Taok1, Gm1587, Cct4, Llgl1, Itsn2, Sncaip, Sit1, Emg1, Slc16a12, Prpf4b, Psd3, Fam91a1,
Pde3a, Sspn, Aebp2, Dnajb2, Prdm16, B4galt5, Lamc2, Ptpru, Cdh20, Dhx15, Yae1d1, Dip2c, Lox, Ilk, Tmem106a, Tbx21, Baz2a, Nfxl1, Btaf1, Atxn1, Rc3h2, Snn, Lcor, Prim2, Ajap1,
Rbm22, Wtap, Rufy3, Ptprf, Lamtor1, Fen1, Arhgap30, Cfap68, Plekha3, Uhrf2, Slc11a2, Hnrnpf, Asf1a, Smcp, Ap3m1, Sos2, Cacna2d2, Tmcc3, Calm2, Arrdc3, Gap43, Ado, Nbr1, Dpysl5, Usp49,
Gpc4, Cdk19, Gnai3, Slc8a1, Dmd, Ash1l, Eif5a2, Inpp5a, Csnk1g1, Nkiras1, Ywhag, Map2, Sgms1, Eif4g2, Tmem33, Mnt, Kcnma1, Kcnk2, Sf3b2, Rab1, Zfp410, Magi1, Atp5mc3, Unc13c, Pi4k2a,
Tbx1, Ctr9, Ywhaq, Castor2, Plet1, Tia1, Zfp113, Tmprss11b, Mtmr6, Gnb1, Nbeal1, Usf1, Adamts6, Slc23a2, Eif4b, Map3k8, Actr3b, Cpe, Ube2n, Akirin2, Tcf12, Pdgfa, Frmd4a, Pde4a, Nfat5,
Pik3r1, Prcp, Ppp3cb, Acly, Cenpo, Kdm6b, Zfyve27, Aak1, Stambp, BC055111, Socs7, Gtf2a1, Ythdf1, Stim2, Zfp11, Ece1, Scaper, Mindy2, Ssx2ip, Tcf4, Abhd3, Tmpo, Ipo11, Btg3, Mfap3l,
Snx3, Canx, Peli1, Slc25a3, Fmr1, Hc, Uhmk1, Gmfb, Lsamp, Tspan5, She, Gdf10, Tspyl2, Mex3a, Lrp2, Gm7334, Rock1, Rap1b, Synj2, Arx, Cmya5, Magi2, Agbl5, Tmed10, Nktr,
Hdx, Trf, Pdik1l, Ank2, Neo1, Gnb2, Stox2, Rab11a, Mta3, Zswim3, Kpna4, Bcl11a, Hmgb3, Gstm7, Brd2, Apbb3, Parp6, Rorb, Tmem74b, Zfp148, Hoxd10, Iffo2, Proser1, Zfp532, Mbnl1,
Cib4, Sec61a1, Tgif1, Ctdspl2, Trnt1, Dpy30, Foxo1, Fubp3, Smarca4, Agr2, Il6, Grk5
